Organism: Arabidopsis thaliana
Source: Gene Ontology annotations
Aspect: biological process
Evidence codes: IBA biological aspect of ancestor; IDA direct assay; IEA electronic annotation; IEP expression pattern; IMP mutant phenotype

Genes annotated directly (66):
- A/N-InvA (Plant neutral invertase family protein): acts upstream of or within, IEP PMID:21441406
- ABCG14 (ATP-binding cassette 14): involved in, IEP PMID:27550996; IMP PMID:27550996
- ADH1 (alcohol dehydrogenase 1): involved in, IEP PMID:18441225; IEP PMID:24395201
- AGC2-1 (AGC (cAMP-dependent, cGMP-dependent and protein kinase C) kinase family protein): involved in, IEP PMID:21276203
- AO4 (aldehyde oxidase 4): involved in, IEP PMID:28188272
- AT1G64360 (uncharacterized protein): involved in, IEP PMID:27462324
- AT2G04850 (Auxin-responsive family protein): involved in, IEP PMID:40750697
- AT2G41730 (calcium-binding site protein): involved in, IEP PMID:34315597
- AT3G02860 (zinc ion binding protein): involved in, IDA PMID:26583028
- AT3G06590 (basic helix-loop-helix (bHLH) DNA-binding superfamily protein): involved in, IMP PMID:24009530
- AT3G10930 (uncharacterized protein): acts upstream of or within, IEP PMID:28586470
- AT3G25290 (Auxin-responsive family protein): involved in, IEP PMID:40750697
- AT3G46430 (ATP synthase): involved in, IEP PMID:18338219
- AT3G59070 (Cytochrome b561/ferric reductase transmembrane with DOMON related domain-containing protein): involved in, IEP PMID:40750697
- AT4G17410 (DWNN domain, a CCHC-type zinc finger): involved in, IEP PMID:27676073
- AT5G05300 (uncharacterized protein): acts upstream of or within, IEP PMID:28586470
- AT5G21100 (Plant L-ascorbate oxidase): involved in, IMP PMID:15883131; IEA
- AT5G21105 (Plant L-ascorbate oxidase): involved in, IEA
- AT5G21280 (hydroxyproline-rich glycoprotein family protein): involved in, IEP PMID:31250033
- AT5G24640 (uncharacterized protein): involved in, IEP PMID:34315597
- AT5G36920 (uncharacterized protein): involved in, IEP PMID:21443605
- AT5G36925 (uncharacterized protein): involved in, IEP PMID:21443605
- AT5G47530 (Auxin-responsive family protein): involved in, IEP PMID:40750697
- AT5G48750 (Cytochrome b561/ferric reductase transmembrane with DOMON related domain-containing protein): involved in, IEP PMID:40750697
- ATH13 (ABC2 homolog 13): involved in, IMP PMID:18390807
- ATMPK8 (Protein kinase superfamily protein): acts upstream of or within, IEP PMID:21419340
- BT1 (BTB and TAZ domain protein 1): involved in, IEP PMID:15316289; IEA
- BT2 (BTB and TAZ domain protein 2): involved in, IEP PMID:15316289; IEP PMID:19525324; IEA
- BT3 (BTB and TAZ domain protein 3): involved in, IEP PMID:15316289; IEA
- BT4 (BTB and TAZ domain protein 4): involved in, IEP PMID:15316289; IEA
- BT5 (BTB and TAZ domain protein 5): involved in, IEP PMID:15316289; IEA
- CAT1 (catalase 1): acts upstream of or within, IEP PMID:18248592 | involved in, IBA
- CINV1 (cytosolic invertase 1): acts upstream of or within, IEP PMID:21441406
- CRCK1 (calmodulin-binding receptor-like cytoplasmic kinase 1): involved in, IEP PMID:15292241
- DREB2A (DRE-binding protein 2A): acts upstream of or within, IEP PMID:17030801
- DSS1(I) (deletion of SUV3 suppressor 1(I)): acts upstream of or within, IEP PMID:33404921
- DSS1(V) (DSS1 homolog on chromosome V): acts upstream of or within, IEP PMID:33404921
- FER1 (ferretin 1): acts upstream of or within, IEP PMID:11672431
- FH (frataxin-like protein): acts upstream of or within, IMP PMID:15474026
- GAPC1 (glyceraldehyde-3-phosphate dehydrogenase C subunit 1): acts upstream of or within, IDA PMID:16289945
- GI (gigantea protein (GI)): acts upstream of or within, IMP PMID:9681039
- GPX3 (glutathione peroxidase 3): acts upstream of or within, IMP PMID:16998070
- HSFA2 (heat shock transcription factor A2): acts upstream of or within, IEP PMID:20089772
- iqd21 (IQ-domain 21): involved in, IMP PMID:10963598
- KTI1 (kunitz trypsin inhibitor 1): acts upstream of or within, IEP PMID:19825555
- LysoPL2 (lysophospholipase 2): acts upstream of or within, IEP PMID:20345607; IMP PMID:20345607
- MC8 (metacaspase 8): acts upstream of or within, IMP PMID:17998208
- MED32 (mediator of RNA polymerase II transcription subunit-like protein): acts upstream of or within, IMP PMID:26195288
- MEK1 (MAP kinase/ ERK kinase 1): acts upstream of or within, IDA PMID:15225555
- MPK6 (MAP kinase 6): acts upstream of or within, IDA PMID:17933903
- MPK7 (MAP kinase 7): acts upstream of or within, IDA PMID:17933903
- NAC3 (NAC domain containing protein 3): involved in, IDA PMID:21303842
- NAC6 (NAC domain containing protein 6): involved in, IEP PMID:20404534
- NDPK1 (nucleoside diphosphate kinase): involved in, IEA
- NDPK2 (nucleoside diphosphate kinase 2): acts upstream of or within, IEP PMID:12506203; IMP PMID:12506203 | involved in, IEA
- PAP17 (purple acid phosphatase 17): acts upstream of or within, IEP PMID:10504579
- PTI1-4 (Protein kinase superfamily protein): involved in, IEP PMID:21276203
- SAG21 (senescence-associated gene 21): involved in, IEP PMID:21736589
- SBP1: acts upstream of or within, IDA PMID:19710230
- SOS1 (sodium proton exchanger, putative (NHX7) (SOS1)): acts upstream of or within, IMP PMID:17023541; IEP PMID:17996020
- STOP1 (C2H2 and C2HC zinc fingers superfamily protein): involved in, IDA PMID:37936326
- TCH2 (EF hand calcium-binding protein family): acts upstream of or within, IEP PMID:16113225
- TLP3 (tubby like protein 3): acts upstream of or within, IEP PMID:22751378
- UPL5 (ubiquitin protein ligase 5): involved in, IEP PMID:20409006
- WRKY30 (WRKY DNA-binding protein 30): acts upstream of or within, IEP PMID:22268143
- WRKY53 (WRKY family transcription factor): acts upstream of or within, IEP PMID:22268143

Genes annotated directly: involved in, IBA (15):
- AT1G07400 (HSP20-like chaperones superfamily protein)
- AT1G53540 (HSP20-like chaperones superfamily protein)
- AT1G54050 (HSP20-like chaperones superfamily protein)
- AT1G59860 (HSP20-like chaperones superfamily protein)
- AT2G19310 (HSP20-like chaperones superfamily protein)
- AT2G29500 (HSP20-like chaperones superfamily protein)
- AT4G21870 (HSP20-like chaperones superfamily protein)
- AT5G37670 (HSP20-like chaperones superfamily protein)
- ATHSP22.0 (HSP20-like chaperones superfamily protein)
- CAT2
- CAT3
- HSP17.4 (heat shock protein 17.4)
- HSP17.6A (heat shock protein 17.6A)
- HSP17.6II (17.6 kDa class II heat shock protein)
- HSP18.2 (heat shock protein 18.2)

Shown not to apply (2):
- MEK1 : involved in, IEP PMID:11500556
- RCD1 (WWE protein-protein interaction domain protein family): involved in, IMP PMID:11041881

Further genes annotated to more specific terms (6):
AT4G13540, DHAR1, HK5, NAC017, UGT74E2, WRKY8

GO term: response to hydrogen peroxide
Any process that results in a change in state or activity of a cell or an organism (in terms of movement, secretion, enzyme production, gene expression, etc.) as a result of a hydrogen peroxide (H2O2) stimulus.
Identifier: GO:0042542
Parent terms: is a response to reactive oxygen species
Child terms with annotated genes: detoxification of hydrogen peroxide (1); cellular response to hydrogen peroxide (7)
